Organism: Homo sapiens
Source: GenCC gene-disease validity submissions

Genes (1):
- PNPLA6 (patatin like domain 6, lysophospholipase): strong (autosomal recessive, Labcorp Genetics (formerly Invitae)) PMID:23733235 PMID:24355708; supportive (autosomal recessive, Orphanet) PMID:18313024; strong (autosomal recessive, PanelApp Australia) PMID:24355708 PMID:25480986

Disease: hereditary spastic paraplegia 39
Identifier: MONDO:0012787
